Therapeutic Target Database, literature-reported target

Drugs by highest clinical status
Investigative: L-lactic acid (agonist); D-lactic acid (agonist); 3,5-dihydroxybenzoic acid (agonist)

Function: Acts as a receptor for L-lactate and mediates its anti- lipolytic effect through a G(i)-protein-mediated pathway.
Class: GPCR rhodopsin
Synonyms: Hydroxycarboxylic acid receptor 1; HCAR1; Gprotein coupled receptor 81; Gprotein coupled receptor 104
Gene: HCAR1
Target: G protein coupled receptor 81 (HCAR1)
